# Leukemia Myeloid

Organism: Homo sapiens
Source: Enrichr library Rare Diseases GeneRIF Gene Lists
Set type: genes associated with a disease
Resource: https://www.ncbi.nlm.nih.gov/gene/about-generif

Genes (119):
- RELA (RELA proto-oncogene, NF-kB subunit)
- FOXM1 (forkhead box M1)
- KDM1A (lysine demethylase 1A)
- MIR451A (microRNA 451a)
- SPI1 (Spi-1 proto-oncogene)
- MIR9-2 (microRNA 9-2)
- PTEN (phosphatase and tensin homolog)
- TERT (telomerase reverse transcriptase)
- JUN (Jun proto-oncogene, AP-1 transcription factor subunit)
- FLT3LG (fms related receptor tyrosine kinase 3 ligand)
- SETBP1 (SET binding protein 1)
- DDX41 (DEAD-box helicase 41)
- ABCB1 (ATP binding cassette subfamily B member 1)
- MEIS1 (Meis homeobox 1)
- EZH2 (enhancer of zeste 2 polycomb repressive complex 2 subunit)
- THBD (thrombomodulin)
- BCL2L1 (BCL2 like 1)
- INPP4B (inositol polyphosphate-4-phosphatase type II B)
- RUNX1 (RUNX family transcription factor 1)
- IL1B (interleukin 1 beta)
- MIR9-1 (microRNA 9-1)
- MECOM (MDS1 and EVI1 complex locus)
- MAPK8 (mitogen-activated protein kinase 8)
- GATA2 (GATA binding protein 2)
- BCL2 (BCL2 apoptosis regulator)
- DEK (DEK proto-oncogene)
- BRAF (B-Raf proto-oncogene, serine/threonine kinase)
- MEG3 (maternally expressed 3)
- MIR150 (microRNA 150)
- ERG (ETS transcription factor ERG)
- BCL2L11 (BCL2 like 11)
- FBXW7 (F-box and WD repeat domain containing 7)
- TNF (tumor necrosis factor)
- CTNNB1 (catenin beta 1)
- MCL1 (MCL1 apoptosis regulator, BCL2 family member)
- CASP8 (caspase 8)
- STAT1 (signal transducer and activator of transcription 1)
- MIR22 (microRNA 22)
- ABL1 (ABL proto-oncogene 1, non-receptor tyrosine kinase)
- TP53 (tumor protein p53)
- KRAS (KRas proto-oncogene, GTPase)
- HDAC1 (histone deacetylase 1)
- ASXL1 (ASXL transcriptional regulator 1)
- ATM (ATM serine/threonine kinase)
- GATA1 (GATA binding protein 1)
- ABCG2 (ATP binding cassette subfamily G member 2 (JR blood group))
- PML (PML nuclear body scaffold)
- ASXL2 (ASXL transcriptional regulator 2)
- CALR (calreticulin)
- CEBPA (CCAAT enhancer binding protein alpha)
- ATG7 (autophagy related 7)
- AKT1 (AKT serine/threonine kinase 1)
- DNMT3A (DNA methyltransferase 3 alpha)
- MIR34A (microRNA 34a)
- BCR (BCR activator of RhoGEF and GTPase)
- PDGFRB (platelet derived growth factor receptor beta)
- CD1D (CD1d molecule)
- PDCD1 (programmed cell death 1)
- PHF6 (PHD finger protein 6)
- MIR29A (microRNA 29a)
- ZBTB7A (zinc finger and BTB domain containing 7A)
- LGALS3 (galectin 3)
- HOXA9 (homeobox A9)
- CXCR4 (C-X-C motif chemokine receptor 4)
- HOTAIRM1 (HOXA transcript antisense RNA, myeloid-specific 1)
- EGFR (epidermal growth factor receptor)
- HAVCR2 (hepatitis A virus cellular receptor 2)
- IDH2 (isocitrate dehydrogenase (NADP(+)) 2)
- NUP98 (nucleoporin 98 and 96 precursor)
- PPARG (peroxisome proliferator activated receptor gamma)
- DOT1L (DOT1 like histone lysine methyltransferase)
- MSI2 (musashi RNA binding protein 2)
- MYC (MYC proto-oncogene, bHLH transcription factor)
- MIR29B1 (microRNA 29b-1)
- AFF1 (ALF transcription elongation factor 1)
- STAT3 (signal transducer and activator of transcription 3)
- NPM1 (nucleophosmin 1)
- ETV6 (ETS variant transcription factor 6)
- ITGB3 (integrin subunit beta 3)
- MIR155 (microRNA 155)
- YAP1 (Yes1 associated transcriptional regulator)
- MAPK14 (mitogen-activated protein kinase 14)
- CCND2 (cyclin D2)
- MUC1 (mucin 1, cell surface associated)
- NFKB1 (nuclear factor kappa B subunit 1)
- PLK1 (polo like kinase 1)
- RIPK3 (receptor interacting serine/threonine kinase 3)
- TGFB1 (transforming growth factor beta 1)
- MIR182 (microRNA 182)
- U2AF1 (U2 small nuclear RNA auxiliary factor 1)
- POU2F1 (POU class 2 homeobox 1)
- KMT2A (lysine methyltransferase 2A)
- DNMT1 (DNA methyltransferase 1)
- WT1 (WT1 transcription factor)
- PTPN11 (protein tyrosine phosphatase non-receptor type 11)
- STAT5A (signal transducer and activator of transcription 5A)
- RARA (retinoic acid receptor alpha)
- MTOR (mechanistic target of rapamycin kinase)
- CD274 (CD274 molecule)
- TNFSF10 (TNF superfamily member 10)
- LOC107963955
- BAALC (BAALC binder of MAP3K1 and KLF4)
- RUNX1T1 (RUNX1 partner transcriptional co-repressor 1)
- PTPN6 (protein tyrosine phosphatase non-receptor type 6)
- KIT (KIT proto-oncogene, receptor tyrosine kinase)
- CSF3R (colony stimulating factor 3 receptor)
- NRAS (NRAS proto-oncogene, GTPase)
- NFE2L2 (NFE2 like bZIP transcription factor 2)
- MN1 (MN1 proto-oncogene, transcriptional regulator)
- MLF1 (myeloid leukemia factor 1)
- IDH1 (isocitrate dehydrogenase (NADP(+)) 1)
- CBFB (core-binding factor subunit beta)
- FLT3 (fms related receptor tyrosine kinase 3)
- GSK3B (glycogen synthase kinase 3 beta)
- MYD88 (MYD88 innate immune signal transduction adaptor)
- TET2 (tet methylcytosine dioxygenase 2)
- AURKA (aurora kinase A)
- MLLT3 (MLLT3 super elongation complex subunit)
- JAK2 (Janus kinase 2)
